Gene set: GOBP_INTRINSIC_APOPTOTIC_SIGNALING_PATHWAY_IN_RESPONSE_TO_HYDROGEN_PEROXIDE
Species: Mus musculus
Database: MSigDB 2026.2.Mm, GO biological process
Description: intrinsic apoptotic signaling pathway in response to hydrogen peroxide
Exact source: GO:0036481

Members (10):
Akt1, Car3, Hsph1, Map2k4, Park7, Pdcd10, Pink1, Rack1, Stk25, Trap1
